learning disability
Rattus norvegicus, Alliance of Genome Resources disease annotations

A specific developmental disorder that involves difficulty in scholastic skills such as reading, writing, spelling, reasoning, recalling and/or organizing information resulting from the brain's inability to receive and process information.

Identifier: DOID:8927
Synonyms: academic skill disorder; adult learning disorder; adult learning disorders; Developmental Academic Disorder; Developmental Academic Disorders; Developmental Disorders of Scholastic Skills
Parent terms: is a specific developmental disorder; is a communication disorder; is a Neurodevelopmental Disorders
Child terms with annotated genes: Riddle syndrome (1); reading disorder (9); Epilepsy, X-linked, with or without impaired intellectual development and dysmorphic features (1)
Evidence codes: IEA electronic annotation; IEP expression pattern

Associated genes (4):
- Meis2 (Meis homeobox 2): implicated via orthology, IEA based on MEIS2 (Hsa)
- Ikbkg (inhibitor of nuclear factor kappa B kinase regulatory subunit gamma): implicated via orthology, IEA based on IKBKG (Hsa)
- Il1rn (interleukin 1 receptor antagonist): implicated via orthology, IEA based on IL1RN (Hsa)
- Elavl4 (ELAV like RNA binding protein 4): marker, IEP PMID:23545166

Further genes annotated to more specific terms (11):
- Cntnap2 (contactin associated protein 2)
- Dcdc2a (doublecortin domain containing 2a)
- Dclk1 (doublecortin-like kinase 1)
- Dclk2 (doublecortin-like kinase 2)
- Dnaaf4 (dynein axonemal assembly factor 4)
- Drd4 (dopamine receptor D4)
- Foxp2 (forkhead box P2)
- Orai1 (ORAI calcium release-activated calcium modulator 1)
- Rnf168 (ring finger protein 168)
- Stim1 (stromal interaction molecule 1)
- Syn1 (synapsin I)
